Relations of Homo sapiens FANCG in MSigDB transcription factor motif sets, through Pathway Commons

FANCG has its expression controlled by E2F1; E2F4; RB1; TFDP1; TFDP2.